Gene list: cardiac atrium morphogenesis
Species: Homo sapiens
Database: Harmonizome dataset GO Biological Process Annotations 2023
Description: The process in which the cardiac atrium is generated and organized. A cardiac atrium receives blood from a vein and pumps it to a cardiac ventricle. (Gene Ontology, GO_0003209)
Link: http://amigo.geneontology.org/amigo/term/GO_0003209
Set type: biological process
Association: gene-biological process associations from curated gene annotations
Measurement: association by literature curation

Genes (19):
BMP10, BMP2, BMPR2, DLL4, ENG, GATA4, HEY2, ISL1, MESP1, MYH6, NKX2-5, NOG, NOTCH1, NOTCH2, PROX1, SHOX2, TBX20, TGFB2, ZFPM1
